Structure: somite 16
Species: Danio rerio
Database: Alliance of Genome Resources curated wild-type expression
Description: Undifferentiated mesodermal component of early trunk segment 16 or metamere, derived from paraxial mesoderm; forms the myotome, sclerotome and perhaps dermatome.
Identifier: ZFA:0000976
Parent terms: is a somite
Aspect: zebrafish anatomy

Genes expressed here (2):
- myhz1.1 (myosin, heavy polypeptide 1.1, skeletal muscle): (Hatching:Pec-fin, RNA in situ) PMID:24523292; (Larval:Protruding-mouth, RNA in situ) PMID:24523292
- myhz1.3 (myosin, heavy polypeptide 1.3, skeletal muscle): (Hatching:Pec-fin, RNA in situ) PMID:24523292; (Larval:Protruding-mouth, RNA in situ) PMID:24523292
